Organism: Homo sapiens
Source: GenCC gene-disease validity submissions

Genes (1):
- EDA (ectodysplasin A): strong (x-linked, Labcorp Genetics (formerly Invitae)) PMID:9683615 PMID:16583127; definitive (x-linked, G2P) PMID:16583127 PMID:17256800

Disease: tooth agenesis, selective, X-linked, 1
Identifier: MONDO:0010741
